Organism: Homo sapiens
Source: CellMarker 2.0
Tissue: Peripheral blood
Condition: normal

Marker genes (4):
- CD4 (CD4 molecule): company (PMID )
- IL7R (interleukin 7 receptor): reported as CD127; company (PMID )
- IKZF2 (IKAROS family zinc finger 2): reported as HELIOS; company (PMID )
- IL2RA (interleukin 2 receptor subunit alpha): reported as CD25; company (PMID )

Cell type: Natural regulatory T (Treg) cell, Peripheral blood
Cell Ontology: CL:0000903
